Gene set: poly-purine tract binding (GO:0070717)
Species: Drosophila melanogaster
Database: FlyEnrichr library GO Molecular Function 2018
Set type: genes annotated to a Gene Ontology molecular function

Genes (9):
CG4612, Ddx1, Hrb27C, Nab2, pAbp, Pabp2, shep, ssx, Sxl
